Organism: Homo sapiens
Source: ScType database
Tissue: Brain

Expressed markers (12):
- A2M (alpha-2-macroglobulin)
- CDH5 (cadherin 5)
- FLT1 (fms related receptor tyrosine kinase 1)
- TM4SF1 (transmembrane 4 L six family member 1)
- VCAM1 (vascular cell adhesion molecule 1)
- APOLD1 (apolipoprotein L domain containing 1)
- MCAM (melanoma cell adhesion molecule)
- PTPRC (protein tyrosine phosphatase receptor type C)
- ENG (endoglin)
- PECAM1 (platelet and endothelial cell adhesion molecule 1)
- VWF (von Willebrand factor)
- CD34 (CD34 molecule)

Cell type: Endothelial cells, Brain
